Organism: Homo sapiens
Source: Harmonizome
Gene-disease associations curated from genetic association studies

TP53 (metastases)
HMOX1 (arteriovenous fistulas)
MTHFR (folate pool; disease cluster belonging to disease group cancer (Genetic Association Database))
IL10 (prostatitis; Infiltration of inflammatory cells into the parenchyma of PROSTATE. The subtypes are classified by their varied laboratory analysis, clinical presentation and response to treatment. (Experimental Factor Ontology, EFO_0003830))
ABCG2, SLC17A3, SLC2A9 (atherogenic uric acid concentrations; disease cluster belonging to disease group metabolic (Genetic Association Database))
CFAP57, FAM162B, STN1, SLC44A4, ZNF492, ZNF98 (telomere; A terminal section of a chromosome which has a specialized structure and which is involved in chromosomal replication and stability. Its length is believed to be a few hundred base pairs. (Experimental Factor Ontology, EFO_0004359))
CAT, DRD2, DRD4, GPX1, SOD2 (malnutrition)
CYP1A2, HFE, TFRC, UROD (porphyria cutanea tarda; An acute porphyria characterized by painful, blistering skin lesions that develop on sun-exposed skin. (Human Disease Ontology, DOID_3132))
SPP1 (autoimmunity/lymphoproliferation; disease cluster belonging to disease group immune (Genetic Association Database))
LCT (lactase persistence)
ADRB2 (desensitization)
SLCO1B1 (gallstones;; Solid crystalline precipitates in the BILIARY TRACT, usually formed in the GALLBLADDER, resulting in the condition of CHOLELITHIASIS. Gallstones, derived from the BILE, consist mainly of calcium, cholesterol, or bilirubin. (Experimental Factor Ontology, EFO_0004210))
CELF4 (telomere length; A measurement of telomere length measures the number of TTAGGG repeats at the end of the chromosome. As cell division proceeds telomeres shorten, telomere length is measure of cellular aging. (Experimental Factor Ontology, EFO_0004505))
EPOR, JAK2 (myeloproliferative disorders; polycythemia vera; thrombocythemia, essential; disease cluster belonging to disease group unknown (Genetic Association Database))
PRNP (inherited creutzfeldt-jakob disease)
CYP1A1, NCALD (behavior, addictive; The observable, measurable, and often pathological activity of an organism that portrays its inability to overcome a habit resulting in an insatiable craving for a substance or for performing certain acts. The addictive behavior includes the emotional and physical overdependence on the object of habit in increasing amount or frequency. (Experimental Factor Ontology, EFO_0004347))
ARSA (metachromatic leukodystrophy; A sphingolipidosis characterized by the accumulation of sulfatides in cells, especially the myelin producing cells of the nervous system. (Human Disease Ontology, DOID_10581))
CYP2B6, CYP2C19, CYP2C9, CYP3A5, GSTA1 (cyclophosphamide phamacokinetics; disease cluster belonging to disease group pharmacogenomic (Genetic Association Database))
CYP1A1, CYP1A2, CYP2E1, GSTM1, GSTT1, TP53 (head and neck squamous cell carcinoma; A squamous cell carcinoma that arises from any of the following anatomic sites: lip and oral cavity, nasal cavity, paranasal sinuses, pharynx, larynx, and salivary glands.. A carcinoma of any tissue within the head and neck region. (Experimental Factor Ontology, EFO_0000181))
IL4R (il4r allele frequency; disease cluster belonging to disease group other (Genetic Association Database))
APOE, DRD2, DRD3, SLC6A3 (delirium)
FBXW7, NOTCH1, WT1 (t-cell malignancies; disease cluster belonging to disease group cancer (Genetic Association Database))
HLA-A (anca positive patients; disease cluster belonging to disease group immune (Genetic Association Database))
IGF1 (laron-type dwarfism; disease cluster belonging to disease group other (Genetic Association Database))
CFTR (cystic fibrosis; pancreatitis; disease cluster belonging to disease group other (Genetic Association Database))
APOC3, FGB, PPARA (fibrinogen; triglyceride; disease cluster belonging to disease group metabolic (Genetic Association Database))
TGFB1, TGFB2, TGFBR1, TGFBR2, TGFBR3, TP53 (keloid disease; disease cluster belonging to disease group other (Genetic Association Database))
OAS1, OAS2, OAS3, OASL, TLR3 (encephalitis, tick-borne; tick-borne encephalitis; disease cluster belonging to disease group infection (Genetic Association Database))
IL1A (multifetal pregnancy outcome.; disease cluster belonging to disease group other (Genetic Association Database))
HLA-DRB1 (spt (hdm); disease cluster belonging to disease group immune (Genetic Association Database))

Collection: GAD Gene-Disease Associations
